Organism: Homo sapiens
Source: Enrichr library GWAS Catalog 2025
Set type: genes mapped to variants associated with a trait
Resource: https://www.ebi.ac.uk/gwas

Genes (23):
- RORA (RAR related orphan receptor A)
- CD247 (CD247 molecule)
- FLG (filaggrin)
- TSLP (thymic stromal lymphopoietin)
- D2HGDH (D-2-hydroxyglutarate dehydrogenase)
- RAD50 (RAD50 double strand break repair protein)
- IKZF3 (IKAROS family zinc finger 3)
- HLA-DQA1 (major histocompatibility complex, class II, DQ alpha 1)
- STAT6 (signal transducer and activator of transcription 6)
- BLTP1 (bridge-like lipid transfer protein family member 1)
- IL33 (interleukin 33)
- BACH2 (BACH transcriptional regulator 2)
- CLEC16A (C-type lectin domain containing 16A)
- EMSY (EMSY transcriptional repressor, BRCA2 interacting)
- HLA-DQB1 (major histocompatibility complex, class II, DQ beta 1)
- RERE (arginine-glutamic acid dipeptide repeats)
- SMAD3 (SMAD family member 3)
- IL33R (interleukin 33 receptor)
- WDR36 (WD repeat domain 36)
- RPS26 (ribosomal protein S26)
- ZNF652 (zinc finger protein 652)
- MUC5AC (mucin 5AC, oligomeric mucus/gel-forming)
- GATA3 (GATA binding protein 3)

Set: ASTHMA (MODERATE OR SEVERE)
